# trna binding

Organism: Homo sapiens
Source: Harmonizome dataset GO Molecular Function Annotations 2015
Set type: molecular function

Interacting selectively and non-covalently with transfer RNA. (Gene Ontology, GO_0000049)

Genes (41):
RPL35A, THG1L, TRMT10A, PTCD1, ALKBH8, TRNT1, CARS1, AARS2, KARS1, TRMT1L, IFIT5, XPO5, FDXACB1, SLFN11, EEF1A1, CTU2, TRMT11, EEFSEC, TRMT1, NSUN2, SSB, TRMU, YARS1, AIMP1, FARS2,
IGHMBP2, PSTK, MARS1, EARS2, AARS1, CTU1, EIF2A, RARS1, FARSA, SEPSECS, TERT, XPOT, TYW5, YARS2, DARS2, METTL1

Link: http://amigo.geneontology.org/amigo/term/GO:0000049
